Gene list: TG(20:0/20:4(5Z,8Z,11Z,14Z)/22:5(7Z,10Z,13Z,16Z,19Z))
Species: Homo sapiens
Database: Harmonizome dataset HMDB Metabolites of Enzymes
Link: http://www.hmdb.ca/metabolites/HMDB45994
Set type: metabolite
Association: protein-metabolite associations by manual literature curation
Measurement: association by literature curation

Genes (34):
- APOA1 (apolipoprotein A1)
- APOA4 (apolipoprotein A4)
- APOA5 (apolipoprotein A5)
- APOB (apolipoprotein B)
- APOC3 (apolipoprotein C3)
- APOE (apolipoprotein E)
- CD36 (CD36 molecule (CD36 blood group))
- CEL (carboxyl ester lipase)
- CES1 (carboxylesterase 1)
- CETP (cholesteryl ester transfer protein)
- CPT1A (carnitine palmitoyltransferase 1A)
- CPT1B (carnitine palmitoyltransferase 1B)
- CPT2 (carnitine palmitoyltransferase 2)
- DGAT1 (diacylglycerol O-acyltransferase 1)
- DGAT2 (diacylglycerol O-acyltransferase 2)
- LIPA (lipase A, lysosomal acid type)
- LIPC (lipase C, hepatic type)
- LIPE (lipase E, hormone sensitive type)
- LIPF (lipase F, gastric type)
- LIPG (lipase G, endothelial type)
- LPL (lipoprotein lipase)
- MGLL (monoglyceride lipase)
- MOGAT1 (monoacylglycerol O-acyltransferase 1)
- MOGAT2 (monoacylglycerol O-acyltransferase 2)
- MOGAT3 (monoacylglycerol O-acyltransferase 3)
- MTTP (microsomal triglyceride transfer protein)
- P4HB (prolyl 4-hydroxylase subunit beta)
- PLB1 (phospholipase B1)
- PNLIP (pancreatic lipase)
- PNLIPRP1 (pancreatic lipase related protein 1)
- PNLIPRP2 (pancreatic lipase related protein 2 (gene/pseudogene))
- PNPLA3 (patatin like domain 3, 1-acylglycerol-3-phosphate O-acyltransferase)
- PNPLA4 (patatin like domain 4, phospholipase and triacylglycerol lipase)
- SLC27A1 (solute carrier family 27 member 1)
